Merluccius senegalensis: curated Gene Ontology annotations
Source: UniProt-GOA
Evidence codes: ISS sequence or structural similarity

nucleoside triphosphate biosynthetic process (biological process, GO:0009142)
- nme2 (Nucleoside diphosphate kinase B): involved in, ISS

kinase activity (molecular function, GO:0016301)
- nme2: enables, ISS (has input L-threonine residue; has output O-phosphonato-L-threonine(2-) residue; has input L-serine residue; has output O-phospho-L-serine(2-) residue)

nucleoside diphosphate kinase activity (molecular function, GO:0004550)
- nme2: enables, ISS; enables, ISS (has input dTDP(3-); has output dTTP(4-))

protein histidine kinase activity (molecular function, GO:0004673)
- nme2: enables, ISS

cytoplasm (cellular component, GO:0005737)
- nme2: located in, ISS

nucleus (cellular component, GO:0005634)
- nme2: located in, ISS
